Ciliary Motility Disorders
Homo sapiens, Rat Genome Database disease ontology annotations

Conditions caused by abnormal CILIA movement in the body, usually causing KARTAGENER SYNDROME, chronic respiratory disorders, chronic SINUSITIS, and chronic OTITIS. Abnormal ciliary beating is likely due to defects in any of the 200 plus ciliary proteins, such as missing motor enzyme DYNEIN arms.

Identifier: DOID:9001591
Synonyms: ciliary dyskinesia; ciliary dyskinesias; ciliary motility disorder; ICS; immotile cilia syndrome; immotile cilia syndromes
Parent terms: is a ciliopathy; is a respiratory system disease; is a Otorhinolaryngologic Diseases
Child terms with annotated genes: Meckel syndrome 1 (11); Meckel syndrome 2 (1); Meckel syndrome 3 (1); primary ciliary dyskinesia (83)
Evidence codes: EXP inferred from experiment; IAGP association of genotype and phenotype

Genes annotated directly (18):
- CCDC40 (coiled-coil domain 40 molecular ruler complex subunit): IAGP from ClinVar PMID:25741868
- CCNO (cyclin O): IAGP from ClinVar PMID:24747639
- DNAAF1 (dynein axonemal assembly factor 1): IAGP from ClinVar PMID:28492532
- DNAAF2 (dynein axonemal assembly factor 2): IAGP from ClinVar PMID:28492532
- DNAH11 (dynein axonemal heavy chain 11): IAGP from ClinVar PMID:25741868; IAGP from ClinVar PMID:28492532
- DNAH5 (dynein axonemal heavy chain 5): IAGP from ClinVar PMID:28492532
- DNAH8 (dynein axonemal heavy chain 8): IAGP from ClinVar PMID:25741868; IAGP from ClinVar PMID:28492532
- DNAI1 (dynein axonemal intermediate chain 1): IAGP from ClinVar PMID:11713099; IAGP from ClinVar PMID:16858015; IAGP from ClinVar PMID:24033266; 2 more
- DNAI2 (dynein axonemal intermediate chain 2): IAGP from ClinVar PMID:28492532
- IFT122 (intraflagellar transport 122): EXP from CTD PMID:20493458
- INPP5E (inositol polyphosphate-5-phosphatase E): EXP from CTD PMID:19668215
- MCIDAS (multiciliate differentiation and DNA synthesis associated cell cycle protein): IAGP from ClinVar PMID:25741868; IAGP from ClinVar PMID:28492532
- ODAD1 (outer dynein arm docking complex subunit 1): IAGP from ClinVar PMID:28492532
- OFD1 (OFD1 centriole and centriolar satellite protein): IAGP from ClinVar
- RPGR (retinitis pigmentosa GTPase regulator): IAGP PMID:16055928
- RPGRIP1L (RPGRIP1 like): EXP from CTD PMID:17558407
- RSPH1 (radial spoke head component 1): IAGP from ClinVar PMID:23993197
- RSPH4A (radial spoke head component 4A): IAGP from ClinVar PMID:25741868; IAGP from ClinVar PMID:28492532

Further genes annotated to more specific terms (79):
AFG2A AP1B1 B9D1 B9D2 BRWD1 CBY1 CC2D2A CCDC39 CENPF CEP290 CFAP221 CFAP298 CFAP300 CFAP54 CFAP74 CFTR CIROZ CLXN CREBBP CYBB DAW1 DNAAF11 DNAAF19 DNAAF3 DNAAF4
DNAAF5 DNAAF6 DNAH1 DNAH6 DNAH7 DNAH9 DNAJB13 DNAL1 DPCD DRC1 DRC2 DRC4 DVL1 E2F6 FOXJ1 FTO GAS2L2 GIPC3 HYDIN KCNN4 LOC101928350 LOC107457585 LRRC56 MBL2 MKS1
MPEG1 NEK10 NFKB1 NME5 NME8 ODAD2 ODAD3 ODAD4 PCSK5 PGK1 RAG1 RSPH3 RSPH9 SAMD9L SLIT2 SPAG1 SPEF2 STK36 TCTN1 TCTN2 TMEM17 TMEM216 TMEM67 TNNI3 TP73
TTC12 TTLL1 TUBB4B ZMYND10
